lymphocyte aggregation
Macaca mulatta, Gene Ontology annotations

The adhesion of one lymphocyte to one or more other lymphocytes via adhesion molecules.

Identifier: GO:0071593
Parent terms: is a leukocyte aggregation
Child terms with annotated genes: T cell aggregation (1)
Aspect: biological process
Evidence codes: IEA electronic annotation

Genes annotated directly (3):
- JAM2 (junctional adhesion molecule 2): involved in, IEA
- RAC2 (Rac family small GTPase 2): involved in, IEA
- STK10 (serine/threonine kinase 10): involved in, IEA

Further genes annotated to more specific terms (1):
MSN
